Gene set: Propionic acidemia
Species: Homo sapiens
Database: Enrichr library Rare Diseases AutoRIF ARCHS4 Predictions
Set type: genes associated with a disease
Resource: https://amp.pharm.mssm.edu/geneshot/

Genes (200):
ARG1, GYS2, LPA, PLGLB2, CFHR1, ALDH4A1, AOX1, MAT1A, ALDH2, CFH, SLC22A7, GPT, POR, CFHR2, TF, APCS, APOA5, F9, GCKR, SLC10A1, TDO2, MTND4P20, GLYCTK, FTCD, APOC1,
PGLYRP2, RP5-966M1.6, SLC25A47, CYP4A11, EPHX1, APOC2, KNG1, HSD17B6, ADH1C, TFR2, HP, ABCG8, SERPINC1, PRODH2, ALB, UROC1, F13B, A1BG, SELENOP, CYP2C8, SLC27A2, CYP2E1, F12, UGT2B10, PC,
TMEM176A, ITIH1, NR1H4, APOC4-APOC2, ACSM2B, FGA, ADI1, HAO1, SLCO2B1, HAO2, LDHD, LRG1, GATM, AADAC, TMT1A, ABCB11, AGT, PCK2, A1CF, FMO5, RBP4, UGT1A3, ABCB4, C6, HMGCS2,
ASGR2, UGT2B4, CYP2B6, AGXT2, F2, AKR1C4, C8B, ADH6, SLC38A3, HPX, HPD, UGT2B7, SERPINF2, SHMT1, UGT1A9, ACOX2, UGT1A4, C4B, OTC, GJB1, FMO3, G6PC1, CYP2C9, RP4-608O15.3, HNF4A,
CES1, HGD, PON1, AMDHD1, CFHR4, ACOT12, PIPOX, VTN, APOC3, CYP2D6, BHMT, GC, APOH, MST1, AFM, PAH, TAT, MBL2, SEC16B, F7, UGT2B15, ACSM2A, SERPINA4, DPYS, CYP8B1,
CYP2C18, UGT1A1, GLYAT, HPN, CYP4A22, DMGDH, NR1I2, MAOB, C4BPA, ORM1, AGXT, HGFAC, SAA4, CYP2A6, C9, AMBP, FCN2, CFHR3, ASGR1, SLC2A2, ITIH4, FGB, PROC, CPB2, BHMT2,
FGL1, RBP5, RGN, MLXIPL, ANG, ORM2, MASP2, SDS, GNMT, EHHADH, GBP7, INHBC, TST, SERPIND1, ABCG5, HRG, F11, C8A, PLG, CPN2, CFHR5, ALDH1L1, IGFALS, CFB, FGG,
BAAT, TMPRSS6, HPR, ADH1A, PCK1, ACAA1, SERPINA1, ACSM5, ENTPD5, APOF, ABCC6, CPN1, SLCO1B1, GLYATL1, CYP4F2, SLC22A1, SLC28A1, ITIH3, C3P1, SERPINA10, NAT2, ANGPTL3, C2, ADH4, C4A
